HP_INCREASED_CIRCULATING_IGM_CONCENTRATION
Homo sapiens, MSigDB 2026.2.Hs, Human Phenotype Ontology

Increased circulating IgM concentration. An abnormally increased level of immunoglobulin M in blood. [https://orcid.org/0000-0002-0736-9199]

Exact source: HP:0003496

Members (41):
- DNMT3B (DNA methyltransferase 3 beta)
- PGM3 (phosphoglucomutase 3)
- NHEJ1 (non-homologous end joining factor 1)
- CASP10 (caspase 10)
- TNPO3 (transportin 3)
- MST1 (macrophage stimulating 1)
- IL12A (interleukin 12A)
- TPP2 (tripeptidyl peptidase 2)
- FAS (Fas cell surface death receptor)
- MMEL1 (membrane metalloendopeptidase like 1)
- DMRT2 (doublesex and mab-3 related transcription factor 2)
- NSMCE3 (NSE3 component of SMC5/6 complex)
- CD247 (CD247 molecule)
- IL12RB1 (interleukin 12 receptor subunit beta 1)
- IFNGR1 (interferon gamma receptor 1)
- MYD88 (MYD88 innate immune signal transduction adaptor)
- OTULIN (OTU deubiquitinase with linear linkage specificity)
- TCF4 (transcription factor 4)
- IKBKG (inhibitor of nuclear factor kappa B kinase regulatory subunit gamma)
- TNFSF15 (TNF superfamily member 15)
- TRAF3 (TNF receptor associated factor 3)
- GPR35 (G protein-coupled receptor 35)
- POU2AF1 (POU class 2 homeobox associating factor 1)
- VPS33A (VPS33A core subunit of CORVET and HOPS complexes)
- IRF5 (interferon regulatory factor 5)
- CD40LG (CD40 ligand)
- COPZ1 (coat protein complex I subunit zeta 1)
- NFKBIA (NFKB inhibitor alpha)
- UNG (uracil DNA glycosylase)
- FASLG (Fas ligand)
- KLHDC8B (kelch domain containing 8B)
- XIAP (X-linked inhibitor of apoptosis)
- SH2D1A (SH2 domain containing 1A)
- PIK3CD (phosphatidylinositol-4,5-bisphosphate 3-kinase catalytic subunit delta)
- AICDA (activation induced cytidine deaminase)
- SPPL2A (signal peptide peptidase like 2A)
- PIK3R1 (phosphoinositide-3-kinase regulatory subunit 1)
- RASGRP1 (RAS guanyl releasing protein 1)
- SEMA4D (semaphorin 4D)
- CD40 (CD40 molecule)
- SPIB (Spi-B transcription factor)
